Gene set: CDC5L
Species: Homo sapiens
Database: Harmonizome dataset Pathway Commons Protein-Protein Interactions
Description: cell division cycle 5-like. The protein encoded by this gene shares a significant similarity with Schizosaccharomyces pombe cdc5 gene product, which is a cell cycle regulator important for G2/M transition. This protein has been demonstrated to act as a positive regulator of cell cycle G2/M progression. It was also found to be an essential component of a non-snRNA spliceosome, which contains at least five additional protein factors and is required for the second catalytic step of pre-mRNA splicing. [provided by RefSeq, Jul 2008] (NCBI Entrez Gene Database, 988)
Link: http://www.ncbi.nlm.nih.gov/gene/988
Set type: interacting protein
Association: protein-protein associations from low-throughput or high-throughput protein-protein interaction data
Measurement: association by data aggregation

Genes (2215):
A1CF, AAK1, AAMP, AAR2, ABCF1, ABCF2, ABCF3, ABR, ABT1, ACACA, ACAD11, ACADM, ACAP2, ACAT1, ACIN1, ACLY, ACOT11, ACOT8, ACOT9, ACOX1, ACTA2, ACTB, ACTBL2, ACTL6A, ACTN1,
ACTN3, ACTN4, ACTR1A, ACTR2, ACTR3, ADAM10, ADD1, ADD3, ADNP, ADRM1, AFG2A, AFG2B, AGBL1, AGK, AGL, AGO1, AGO2, AGRN, AHCY, AHNAK, AHSA1, AIDA, AIFM1, AIMP1, AIMP2,
AKAP1, AKAP6, AKAP8, AKAP9, AKT1S1, ALB, ALDH2, ALDH3A2, ALDH9A1, ALDOC, ALYREF, AMPD1, ANAPC1, ANAPC2, ANAPC5, ANAPC7, ANK2, ANKFY1, ANKRD11, ANLN, ANXA1, ANXA11, ANXA2, ANXA3, ANXA4,
ANXA5, ANXA6, ANXA7, ANXA9, AP1B1, AP1G1, AP1M2, AP2A1, AP2B1, AP3B1, AP3D1, APBB1IP, APEX1, API5, APOB, APOBEC3B, AQR, ARAP1, ARCN1, ARF1, ARF4, ARF5, ARFGEF2, ARFIP1, ARG1,
ARGLU1, ARHGAP35, ARHGAP8, ARHGEF1, ARHGEF10L, ARHGEF2, ARID1A, ARK2N, ARL1, ARL2, ARL6IP1, ARL8A, ARPC2, ARRB1, ASAH1, ASB2, ASCC3, ASF1A, ASPH, ASPSCR1, ATAD3A, ATG16L1, ATG2A, ATG3, ATG4B,
ATG5, ATG7, ATIC, ATM, ATP1A2, ATP5F1A, ATP5F1B, ATP5F1C, ATP5F1D, ATP5MG, ATP5PB, ATP5PD, ATP5PO, ATP6V0C, ATP6V0D1, ATP6V1A, ATP6V1B2, ATP6V1C1, ATP6V1C2, ATP6V1D, ATP6V1E1, ATP6V1G1, ATP6V1G2, ATP6V1H, ATR,
ATRX, AUH, AURKA, AURKB, AUTS2, AZGP1, AZI2, BABAM1, BAG4, BAZ1A, BAZ1B, BCAP29, BCAP31, BCAS2, BCCIP, BCKDHA, BCL2L2-PABPN1, BCL7C, BCLAF1, BCR, BET1, BICD1, BICRAL, BID, BIN1,
BLM, BLOC1S5, BLOC1S6, BMP2K, BMS1, BRD2, BRD4, BRD7, BRD8, BRIX1, BTAF1, BUB1, BUB1B, BUB3, BUD23, BYSL, BZW1, BZW2, C18orf32, C19orf53, C1QBP, C8orf33, C9orf78, CAB39, CACYBP,
CAD, CADPS2, CALCOCO2, CALM1, CALML5, CALR, CAMK2D, CAMK2G, CAMKK2, CAND1, CANX, CAPG, CAPRIN1, CAPZA1, CAPZB, CARD10, CARM1, CASC3, CASK, CAT, CAVIN1, CAVIN3, CBR3, CBS, CCAR1,
CCDC106, CCDC12, CCDC124, CCDC136, CCDC50, CCDC59, CCDC86, CCDC9, CCNB1, CCND1, CCNE1, CCNL1, CCNL2, CCNT1, CCT2, CCT3, CCT4, CCT5, CCT6A, CCT7, CCT8, CD2BP2, CDC16, CDC20, CDC23,
CDC27, CDC40, CDC42, CDC42BPB, CDC73, CDIPT, CDK1, CDK11A, CDK11B, CDK12, CDK2, CDK2AP1, CDK3, CDK4, CDK5, CDK9, CDKN1A, CDKN2A, CDKN2AIP, CDSN, CDT1, CELF1, CENPV, CFL1, CGN,
CHCHD1, CHD1L, CHD3, CHD4, CHD7, CHD8, CHEK1, CHERP, CHLSN, CHM, CHMP1A, CHMP1B, CHMP2A, CHMP5, CHP1, CHTF18, CHTOP, CIRBP, CISD2, CKAP4, CKAP5, CKB, CLASP1, CLASP2, CLCF1,
CLIC1, CLINT1, CLP1, CLPB, CLTA, CLTC, CLTCL1, CMAS, CNBP, CNN1, CNN2, CNN3, CNOT1, CNOT10, CNOT12, CNOT3, CNP, CNPY3, COA6, COBLL1, COG3, COG4, COIL, COL17A1, COL8A1,
COLGALT1, COMMD3, COPA, COPB1, COPB2, COPE, COPG1, COPG2, COPS3, COPS5, COPS6, COPZ1, COXFA4, CPNE1, CPNE3, CPSF1, CPSF2, CPSF3, CPSF4, CPSF6, CPSF7, CPT1A, CRKL, CRNKL1, CRYBG1,
CSDE1, CSE1L, CSK, CSNK1A1, CSNK2A1, CSNK2A2, CSNK2B, CSTA, CSTB, CSTF1, CSTF2, CSTF3, CTCF, CTNNA1, CTNNB1, CTNNBL1, CTNND1, CTPS1, CTSA, CTSD, CTTN, CUL1, CUL3, CWC15, CWC22,
CWC27, CWF19L1, CYP2C8, CYP4Z2P, DAP3, DARS1, DAZAP1, DBR1, DCAF7, DCD, DCTN1, DCTN2, DCTN3, DDB1, DDOST, DDR1, DDRGK1, DDX1, DDX17, DDX18, DDX19A, DDX19B, DDX21, DDX23, DDX24,
DDX27, DDX28, DDX39A, DDX39B, DDX3X, DDX3Y, DDX41, DDX42, DDX46, DDX47, DDX5, DDX50, DDX54, DDX55, DDX56, DDX6, DECR1, DEK, DEPDC7, DGAT2L7P, DGKK, DGKQ, DHCR24, DHRS2, DHX15,
DHX16, DHX30, DHX35, DHX36, DHX38, DHX57, DHX8, DHX9, DIAPH1, DIAPH3, DIDO1, DIMT1, DIS3, DISC1, DIXDC1, DKC1, DLAT, DLD, DLGAP4, DLST, DMAP1, DNAAF4, DNAH1, DNAJA1, DNAJB1,
DNAJC10, DNAJC13, DNAJC9, DNM1L, DNM2, DNMBP, DNTTIP1, DOCK1, DOCK2, DOCK5, DOCK6, DOCK8, DOK1, DOK7, DPF2, DPY30, DRG1, DSC1, DSC2, DSG1, DSG4, DSP, DST, DTYMK, DUS3L,
DUSP3, DUT, DYNC1H1, DYNC1I2, DYNC1LI1, DYNC1LI2, DYNLL1, EAPP, EBNA1BP2, ECD, ECH1, ECSIT, ECT2, EDC4, EEA1, EED, EEF1A1, EEF1A2, EEF1B2, EEF1D, EEF1E1, EEF1G, EEF2, EEFSEC, EFCAB14,
EFTUD2, EGFR, EHD1, EHD4, EHHADH, EHMT1, EIF2AK2, EIF2B1, EIF2B2, EIF2B3, EIF2B4, EIF2B5, EIF2D, EIF2S1, EIF2S2, EIF2S3, EIF3A, EIF3B, EIF3C, EIF3D, EIF3E, EIF3F, EIF3G, EIF3H, EIF3I,
EIF3J, EIF3K, EIF3L, EIF3M, EIF4A1, EIF4A2, EIF4A3, EIF4B, EIF4E, EIF4G1, EIF4G2, EIF4H, EIF5A, EIF5A2, EIF5B, EIF6, ELAVL1, ELF2, ELMO3, ELP1, EMD, EMG1, EMID1, EML4, ENAH,
ENO1, ENO2, EPB41L1, EPB41L2, EPB41L3, EPB41L5, EPDR1, EPHA2, EPPK1, EPRS1, EPS8, EPS8L2, EPS8L3, ERAL1, ERCC1, ERCC6L, ERG, ERGIC1, ERGIC3, ERH, ERI1, ERLIN1, ERLIN2, ESF1, ESR1,
ESR2, ESRP2, ESYT1, ESYT2, ETF1, ETS1, ETV6, EWSR1, EXOC1, EXOC2, EXOC3, EXOC4, EXOC5, EXOC6, EXOC7, EXOC8, EXOSC1, EXOSC10, EXOSC2, EXOSC3, EXOSC4, EXOSC5, EXOSC6, EXOSC9, EZR,
F7, FAF1, FAM120A, FAM91A1, FANCD2, FANCI, FAR1, FARP1, FARSB, FASN, FASTKD2, FAU, FBL, FBRS, FBRSL1, FEN1, FER, FERMT1, FGD4, FGFBP1, FHOD1, FIP1L1, FLCN, FLG, FLG2,
FLNA, FLNB, FLNC, FLOT1, FMR1, FN1, FNBP1L, FNIP1, FRMPD3, FTO, FTSJ3, FUBP1, FUBP3, FUS, FXR1, FYTTD1, G3BP1, G3BP2, GAA, GABARAP, GABARAPL1, GABARAPL2, GAK, GANAB, GAPDH,
GAR1, GARS1, GART, GATAD2A, GATAD2B, GBF1, GCN1, GDI2, GEMIN4, GEMIN5, GEMIN6, GFAP, GIGYF1, GIGYF2, GLA, GLYR1, GM2A, GMPPA, GMPS, GNA11, GNA14, GNAI1, GNAI2, GNAI3, GNAS,
GNB1, GNB3, GNL2, GNL3, GOLGA2, GOLGA3, GOLGA4, GOLGB1, GOLIM4, GOLPH3, GOPC, GOSR1, GOSR2, GPATCH2, GPATCH4, GPC4, GPC6, GPI, GPKOW, GPRC5A, GPS2, GRB14, GRB2, GRB7, GRIPAP1,
GRSF1, GRWD1, GSDME, GSE1, GSK3A, GSK3B, GSN, GSPT1, GSTP1, GTF2B, GTF2E1, GTF2E2, GTF2I, GTF3C1, GTF3C2, GTF3C3, GTF3C4, GTF3C5, GTPBP1, GTPBP10, GTPBP4, GUCY2F, GUF1, GULP1, GYG1,
GYS1, H1-0, H1-1, H1-10, H1-2, H1-3, H1-4, H1-5, H2AC1, H2AC4, H2AC7, H2AZ2, H2BC12, H2BC13, H2BC21, H2BC7, H3-3A, H3-4, H3C2, H4C6, HACD3, HADHA, HADHB, HAGHL, HARS1,
HARS2, HAT1, HAUS7, HBS1L, HCFC1, HCFC2, HDAC1, HDAC2, HDAC5, HDAC6, HDGF, HDLBP, HEATR4, HEBP1, HELLS, HEXIM1, HEXIM2, HGS, HIC2, HIP1R, HIRA, HIRIP3, HKDC1, HLA-B, HLA-C,
HLTF, HMGB1, HMGB2, HMGB3, HNF4A, HNRNPA0, HNRNPA1, HNRNPA2B1, HNRNPA3, HNRNPAB, HNRNPC, HNRNPD, HNRNPDL, HNRNPF, HNRNPH1, HNRNPH2, HNRNPH3, HNRNPK, HNRNPL, HNRNPLL, HNRNPM, HNRNPR, HNRNPU, HNRNPUL1, HNRNPUL2,
HOMER1, HOMER3, HOOK1, HP1BP3, HPRT1, HPSE, HR, HRNR, HS2ST1, HSD17B10, HSD17B4, HSDL2, HSP90AA1, HSP90AA2P, HSP90AB1, HSP90B1, HSPA12A, HSPA1B, HSPA1L, HSPA4, HSPA4L, HSPA5, HSPA6, HSPA7, HSPA8,
HSPA9, HSPB1, HSPD1, HSPE1, HSPH1, HTATSF1, HTT, HUWE1, HYOU1, IARS1, IDS, IFI16, IFT54, IGF2BP1, IGF2BP2, IGF2BP3, IGHG2, IGHM, IGKV1-5, IK, IKBKE, ILF2, ILF3, ILK, ILKAP,
IMP3, IMPDH2, INTS1, INTS10, INTS12, INTS13, INTS14, INTS15, INTS3, INTS6, INTS8, IPCEF1, IPO5, IPO7, IPO9, IQGAP1, IQGAP2, IQGAP3, IRGQ, ISG20L2, IST1, ISY1, ITGB4, ITPK1, JAK1,
JUP, KALRN, KANSL1, KARS1, KATNAL2, KBTBD6, KCNH2, KCTD12, KDM1A, KEAP1, KHDC4, KHDRBS1, KHSRP, KIF11, KIF1A, KIF20B, KIF21A, KIF27, KIF2A, KIF2C, KIF3C, KIF4A, KIF5B, KIFBP, KIFC1,
KLB, KLC1, KLC2, KLC4, KMT2A, KMT2D, KNL1, KPNA1, KPNA2, KPNB1, KRI1, KRT1, KRT10, KRT13, KRT14, KRT15, KRT16, KRT17, KRT18, KRT19, KRT2, KRT24, KRT3, KRT31, KRT33B,
KRT35, KRT4, KRT5, KRT6A, KRT6B, KRT6C, KRT7, KRT71, KRT73, KRT75, KRT76, KRT77, KRT78, KRT8, KRT80, KRT82, KRT85, KRT9, KTI12, KTN1, KYAT3, LAD1, LAMA5, LAMP1, LANCL1,
LARP1, LARP4, LARS1, LAS1L, LDHA, LDLRAP1, LENG9, LETM2, LGALS3BP, LGALS7B, LGMN, LGR5, LIG3, LIMS1, LIN28A, LIN28B, LIN7A, LIN7C, LLGL1, LMNA, LMO2, LMO7, LONP1, LRCH4, LRP10,
LRPPRC, LRRC1, LRRC15, LRRC40, LRRC47, LRRC59, LRWD1, LSG1, LSM1, LSM14A, LSM14B, LSM2, LSM3, LSM4, LSM6, LSM7, LUC7L, LUC7L2, LUC7L3, LYAR, LYZ, MACF1, MAD1L1, MAD2L1, MAGED2,
MAGEE2, MAGOH, MAGOHB, MAGT1, MAP1B, MAP2K2, MAP2K3, MAP2K4, MAP2K7, MAP3K11, MAP4, MAP4K4, MAP7, MAPK1, MAPK14, MAPK3, MAPK7, MAPK8, MAPK8IP3, MAPKAPK3, MAPRE1, MARCKS, MARCKSL1, MARK1, MARK2,
MARK3, MARK4, MARS1, MATR3, MBD3, MCCC2, MCM10, MCM2, MCM3, MCM4, MCM5, MDC1, MDH2, MDN1, ME2, MED1, MED12, MED12L, MED13, MED14, MED16, MED17, MED23, MED24, MED27,
MED4, MELK, MET, METTL1, METTL13, METTL16, MGME1, MICU1, MICU2, MIDEAS, MIF, MLH1, MLKL, MOGS, MORF4L1, MORF4L2, MOSPD2, MOV10, MPG, MPHOSPH10, MPP2, MRE11, MRM1, MRPL11, MRPL12,
MRPL15, MRPL16, MRPL18, MRPL22, MRPL40, MRPL41, MRPL44, MRPL45, MRPL48, MRPL9, MRPS12, MRPS14, MRPS15, MRPS16, MRPS17, MRPS18B, MRPS18C, MRPS2, MRPS21, MRPS22, MRPS23, MRPS26, MRPS27, MRPS28, MRPS31,
MRPS34, MRPS35, MRPS5, MRPS7, MRPS9, MRTO4, MSH2, MSH6, MTA2, MTA3, MTDH, MTFMT, MTHFD1, MTOR, MTPN, MTREX, MVP, MYBBP1A, MYH9, MYL6, MYLK2, MYO15B, MYO1C, MYO3B, MYO7B,
MYOF, MYT1L, NAA38, NACA, NACC1, NAP1L1, NAP1L4, NAPG, NARS1, NARS2, NAT10, NBN, NBPF8, NBR1, NCAPD2, NCAPD3, NCAPG, NCAPH, NCBP1, NCDN, NCOA3, NCOA7, NCOR1, NCOR2, NDC80,
NEDD4, NEK9, NELFA, NELFB, NELFCD, NELFE, NF1, NFATC2IP, NFIC, NFKB1, NFKB2, NIBAN2, NIF3L1, NIP7, NIPBL, NIPSNAP1, NIPSNAP2, NKAP, NKAPD1, NKRF, NME1, NME2, NMT1, NOA1, NOB1,
NOC2L, NOC3L, NOC4L, NOLC1, NOM1, NONO, NOP14, NOP16, NOP2, NOP53, NOP56, NOP9, NPLOC4, NPM1, NQO2, NR2C2, NR2F2, NR2F6, NRAS, NRBP1, NRG1, NRIP1, NRP1, NSD2, NSF,
NSMAF, NSMCE3, NSUN2, NSUN4, NSUN5, NUCLEOLIN, NUDC, NUDT1, NUDT16L1, NUDT21, NUF2, NUMA1, NUP107, NUP153, NUP155, NUP205, NUP210, NUP214, NUP37, NUP50, NUP88, NUP93, NUSAP1, NXF1, OLA1,
ORC1, ORC2, ORC3, ORC5, OSBP, OSBPL10, OXSR1, P4HB, PABPC1, PABPC1L, PABPC3, PABPC4, PABPC5, PABPN1, PACS1, PAICS, PAIP2, PAK1, PAK4, PARP1, PARP4, PARVA, PARVB, PAXBP1, PAXIP1,
PBRM1, PBXIP1, PCBD1, PCBD2, PCBP1, PCBP2, PCF11, PCGF3, PCGF5, PCMT1, PCNT, PDCD4, PDCD6, PDCD6IP, PDE4DIP, PDF, PDHB, PDIA3, PDIA6, PDLIM7, PDPK1, PDS5A, PDS5B, PDXK, PEBP1,
PECR, PEG10, PEG3, PELO, PELP1, PES1, PFKL, PFKM, PFKP, PFN1, PFN2, PGAM2, PGAM5, PGD, PGK1, PHB1, PHB2, PHF5A, PHGDH, PICALM, PIK3C2B, PIK3R1, PIK3R4, PIM1, PIN1,
PIP, PIP4K2A, PIP4K2B, PIP4K2C, PITPNA, PITPNB, PKM, PKN1, PKN2, PKP1, PKP3, PLA2G4A, PLA2G4B, PLCD3, PLEC, PLEK2, PLEKHA2, PLEKHA5, PLEKHA7, PLEKHF2, PLEKHG3, PLEKHH1, PLIN3, PLK1, PLOD1,
PLOD3, PLRG1, PLS1, PLS3, PMS1, PNN, PNO1, PNPLA6, POF1B, POFUT2, POGZ, POLD1, POLDIP3, POLE, POLR1A, POLR1C, POLR1G, POLR2A, POLR2B, POLR2C, POLR2D, POLR2E, POLR2H, POLR2I, POLR3A,
POLR3C, POLR3D, POLR3E, POLRMT, POP1, POP4, POP5, PPA1, PPFIA1, PPFIA2, PPIA, PPIE, PPIG, PPIH, PPIL1, PPM1A, PPM1D, PPP1CA, PPP1CB, PPP1CC, PPP1R10, PPP1R13B, PPP1R7, PPP1R8, PPP1R9B,
PPP2CA, PPP2R1A, PPP2R1B, PPP2R2B, PPP3CB, PPP4R3A, PPP5C, PRAF2, PRCC, PRDX1, PRDX2, PRDX3, PRDX4, PRDX6, PREPL, PRH2, PRKAA1, PRKAA2, PRKAB1, PRKAB2, PRKAG1, PRKAG2, PRKAR2A, PRKCA, PRKCD,
PRKCI, PRKCZ, PRKDC, PRKRA, PRMT1, PRMT5, PROSER2, PRP4K, PRPF19, PRPF3, PRPF31, PRPF38B, PRPF39, PRPF4, PRPF40A, PRPF6, PRPF8, PRPH, PRRC2A, PRRC2C, PSEN1, PSIP1, PSMA2, PSMA6, PSMA7,
PSMB1, PSMB2, PSMB5, PSMC1, PSMC2, PSMC3, PSMC4, PSMC5, PSMC6, PSMD1, PSMD11, PSMD12, PSMD13, PSMD2, PSMD3, PSME3, PSPC1, PSTPIP2, PTBP1, PTBP2, PTBP3, PTCD3, PTK2, PTP4A1, PTPN1,
PTRH2, PUF60, PUM1, PUM2, PUM3, PURA, PUS1, PUS7, PWP1, PWP2, PYCR3, PYGL, PYM1, QARS, QPCT, RAB10, RAB11B, RAB11FIP5, RAB13, RAB14, RAB15, RAB17, RAB18, RAB19, RAB1A,
RAB21, RAB23, RAB2A, RAB33B, RAB35, RAB39A, RAB3GAP1, RAB3GAP2, RAB43, RAB5A, RAB5B, RAB5C, RAB6A, RAB7A, RAB8A, RAB9A, RABAC1, RABEP1, RABL3, RABL6, RAC1, RACGAP1, RACK1, RAD18, RAD21,
RAD50, RAE1, RALA, RALB, RALY, RAMAC, RAN, RANBP1, RANBP17, RANBP2, RANBP6, RANGAP1, RAP1A, RAP1GDS1, RAP2B, RAPGEF4, RARS1, RARS2, RASL11A, RAVER1, RBBP4, RBBP5, RBBP6, RBBP7, RBM10,
RBM12, RBM14, RBM15, RBM17, RBM19, RBM22, RBM25, RBM26, RBM27, RBM28, RBM3, RBM34, RBM39, RBM4, RBM42, RBM43, RBM45, RBM47, RBM4B, RBM7, RBM8A, RBMX, RBMXL2, RBX1, RCBTB1,
RCC1, RCC2, RCN2, RCOR1, RDX, RECQL, RFC1, RFC2, RFC3, RFC4, RFC5, RFX1, RFX5, RHEB, RHOA, RHOT1, RHOT2, RIF1, RIMS1, RING1, RINT1, RIOK1, RMDN3, RMND1, RNF111,
RNF130, RNF17, RNF2, RNF32-DT, RNMT, RNPS1, RO60, ROCK2, RPA1, RPA2, RPA3, RPF2, RPL10, RPL10A, RPL10L, RPL11, RPL12, RPL13, RPL13A, RPL13AP3, RPL14, RPL15, RPL17, RPL18, RPL18A,
RPL19, RPL21, RPL22, RPL23, RPL23A, RPL24, RPL26, RPL26L1, RPL27, RPL27A, RPL28, RPL29, RPL3, RPL30, RPL31, RPL32, RPL34, RPL35, RPL35A, RPL36, RPL36A, RPL36AL, RPL37A, RPL38, RPL3L,
RPL4, RPL5, RPL6, RPL7, RPL7A, RPL7L1, RPL8, RPLP0, RPLP1, RPLP2, RPN1, RPN2, RPP30, RPP38, RPS10, RPS11, RPS12, RPS13, RPS14, RPS15, RPS15A, RPS16, RPS17, RPS18, RPS19,
RPS19BP1, RPS2, RPS20, RPS23, RPS24, RPS25, RPS26, RPS27, RPS27L, RPS28, RPS29, RPS3, RPS3A, RPS4X, RPS4Y1, RPS4Y2, RPS5, RPS6, RPS6KA1, RPS6KA3, RPS6KA4, RPS6KA5, RPS6KA6, RPS6KB2, RPS7,
RPS8, RPS9, RPSA, RPTN, RPUSD2, RRAS2, RRBP1, RRP1, RRP12, RRP1B, RRS1, RSF1, RSL1D1, RSRC1, RSU1, RTCA, RTCB, RTN3, RTRAF, RUVBL1, RUVBL2, RXRB, RYBP, S100A10, S100A11,
S100A16, S100A8, S100A9, SAAL1, SACK1H, SACM1L, SAMHD1, SAP18, SAP30BP, SAR1A, SART1, SCAF1, SCAF4, SCAF8, SCAMP1, SCAMP2, SCAMP3, SCARB2, SCFD1, SCFD2, SCN1A, SCP2, SCRIB, SCYL2, SDAD1,
SDC2, SDF4, SDHA, SDHB, SEC22B, SEC23A, SEC23B, SEC24A, SEC24B, SEC24C, SEC31A, SEC31B, SEC61A1, SEC61B, SEH1L, SEL1L, SENP3, SEPTIN10, SEPTIN11, SEPTIN14, SEPTIN2, SEPTIN7, SEPTIN8, SEPTIN9, SERBP1,
SERPINB12, SERPINB13, SERPINB2, SERPINB3, SERPINB4, SERPINH1, SETX, SF3A1, SF3A2, SF3A3, SF3B1, SF3B2, SF3B3, SF3B4, SF3B5, SFI1, SFN, SFPQ, SFR1, SFT2D3, SGK3, SGPL1, SH3BP5, SHB, SHC1,
SHMT2, SHOC2, SHROOM3, SIGMAR1, SIK2, SIK3, SIN3A, SIPA1L2, SKP1, SLC1A3, SLC25A3, SLC25A33, SLC25A5, SLC25A6, SLC27A2, SLC30A9, SLC3A2, SLC7A6, SLIRP, SLK, SLTM, SLX9, SMAD2, SMAD4, SMARCA2,
SMARCA4, SMARCA5, SMARCAD1, SMARCB1, SMARCC1, SMARCC2, SMARCD1, SMARCE1, SMC1A, SMC2, SMC3, SMC4, SMCHD1, SMN2, SMTN, SMU1, SMURF2, SNAP23, SNAPC4, SND1, SNF8, SNPH, SNRNP200, SNRNP27, SNRNP40,
SNRNP70, SNRPA, SNRPA1, SNRPB, SNRPB2, SNRPC, SNRPD1, SNRPD2, SNRPD3, SNRPE, SNRPF, SNRPG, SNU13, SNUPN, SNW1, SNX1, SNX12, SNX13, SNX14, SNX2, SNX3, SNX4, SNX5, SON, SOX15,
SPATS2L, SPECC1L, SPEN, SPR, SPRR1B, SPTAN1, SPTBN1, SQSTM1, SREK1, SRP14, SRP19, SRP54, SRP68, SRP72, SRP9, SRPK1, SRPRA, SRPRB, SRRM1, SRRM2, SRRT, SRSF1, SRSF10, SRSF11, SRSF12,
SRSF2, SRSF3, SRSF4, SRSF5, SRSF6, SRSF7, SRSF8, SRSF9, SSB, SSBP1, SSR1, SSR4, SSRP1, SSUH2, STAB1, STAG1, STAG2, STAM, STAMBPL1, STARD10, STARD5, STAT1, STAT3, STAU1, STBD1,
STEAP3, STIP1, STK10, STK24, STK3, STK33, STK4, STOML2, STRAP, STRBP, STX12, STX16, STX17, STX18, STX3, STX4, STX5, STXBP2, STXBP3, SUB1, SUGT1, SUMO1, SUMO2, SUPT16H, SUPT5H,
SUPV3L1, SURF4, SWAP70, SYF2, SYK, SYMPK, SYNCRIP, SYNE1, SYNE2, SYNGAP1, SYNJ2BP, TADA2A, TAF1, TAF12, TAF15, TAF5L, TAF9, TAGLN2, TANC2, TANK, TAOK1, TAP1, TAP2, TARDBP, TARS2,
TBC1D15, TBC1D2B, TBC1D4, TBK1, TBL1XR1, TBL2, TCOF1, TCP1, TDRD5, TEC, TECR, TEFM, TENM3, TEX10, TF, TFAM, TFB2M, TFG, TFIP11, TFPI, TFRC, TGM1, TGM3, THAP1, THBS1,
THOC1, THOC2, THOC6, THRAP3, THUMPD1, TIA1, TIAL1, TIMM50, TJP1, TJP2, TLN1, TLN2, TM9SF1, TMC1, TMED10, TMEM109, TMEM160, TMEM214, TMOD3, TMPO, TNFAIP2, TNFAIP8, TNIK, TNK1, TNK2,
TNPO1, TNRC6B, TOGARAM1, TOM1, TOP1, TOP2A, TOX4, TP53, TP53BP1, TP53BP2, TPBG, TPI1, TPR, TPX2, TRA2A, TRA2B, TRAK1, TRAP1, TRAPPC3, TRAPPC4, TRIM21, TRIM24, TRIM25, TRIM28, TRIM29,
TRIM45, TRIM55, TRIM56, TRIO, TRIP12, TRIP13, TRMT112, TRMT1L, TRMT2A, TRMT6, TRMT61A, TRRAP, TRUB1, TSG101, TSLIG2, TSLIG3A, TSLIG3B, TSLIG3C, TSN, TSR1, TSR2, TSSC4, TTBK2, TTC27, TTF2,
TTK, TTN, TUBA1B, TUBA1C, TUBA3E, TUBA4A, TUBB, TUBB1, TUBB2A, TUBB3, TUBB4B, TUBG1, TUBGCP2, TUBGCP3, TUBGCP4, TUFM, TUT4, TWF1, TXLNA, TXLNG, TXN, U2AF1, U2AF2, U2SURP, UBA5,
UBA52, UBAP2L, UBC, UBE2M, UBE2N, UBE2Q1, UBE2S, UBL4A, UBN1, UCHL3, UCHL5, UFL1, UHRF1, ULK3, UMPS, UNC45A, UNC80, UNC93B1, UPF1, UPF2, URGCP, USB1, USE1, USH1C, USO1,
USP10, USP24, USP39, USP48, USP7, USP8, USP9X, UTP14A, UTP23, UTP3, UTRN, VAC14, VAMP3, VAMP7, VAMP8, VAPA, VAPB, VARS2, VASP, VAV2, VDAC2, VIM, VIPAS39, VPS16, VPS18,
VPS25, VPS26A, VPS28, VPS29, VPS33A, VPS33B, VPS35, VPS36, VPS37B, VPS4A, VPS4B, VPS51, VRK1, VSIG8, VTA1, VTI1A, VTN, WAPL, WASF2, WASHC2A, WASL, WBP2, WDFY3, WDR11, WDR18,
WDR33, WDR36, WDR45B, WDR5, WDR62, WDR77, WIZ, WRN, WRNIP1, WWC1, WWOX, XAB2, XPO1, XPO4, XPO5, XPO6, XPO7, XPOT, XRCC5, XRCC6, XRN2, YAE1, YAF2, YBX1, YBX3,
YEATS4, YLPM1, YTHDC1, YTHDC2, YTHDF2, YWHAB, YWHAE, YWHAG, YWHAQ, YWHAZ, YY1, ZBTB7C, ZC3H11A, ZC3H13, ZC3H14, ZC3H15, ZC3H18, ZC3H4, ZC3HAV1, ZC3HAV1L, ZC3HC1, ZCCHC3, ZCCHC8, ZFP91, ZFPL1,
ZFR, ZFYVE1, ZNF326, ZNF35, ZNF451, ZNF510, ZNF638, ZNF687, ZNF787, ZNHIT2, ZRANB2, ZSCAN1, ZW10, ZWILCH, ZWINT
